Organism: Homo sapiens
Source: DisGeNET, all sources
Class: Mental or Behavioral Dysfunction

Score 0.3 or more (3):
MECP2, DRD4, MRTFB

Score 0.1 to 0.3 (6):
- ARSD (arylsulfatase D)
- FMR1 (fragile X messenger ribonucleoprotein 1)
- OXTR (oxytocin receptor)
- PTEN (phosphatase and tensin homolog)
- CNTNAP2 (contactin associated protein 2)
- SHANK3 (SH3 and multiple ankyrin repeat domains 3)

Score below 0.1, mostly text-mined (319):
SLC6A4, NRXN1, BDNF, SHANK2, SHANK1, CHD8, MAOA, MET, SCN2A, RELN, NLGN3, RBFOX1, CD38, HTR2A, PRKN, VDR, ADNP, APOE, AVPR1A, EN2, PAFAH1B1, PVALB, IL1RAPL1, FOXP1, NLGN4X,
IMMP2L, CADPS2, FOXP2, ACTB, AKT1, AVP, CACNA1C, CACNA1D, CHD2, COMT, CYP2D6, DPYD, DRD3, ELK3, GABRB3, GPR37, GRIK2, GRIN2B, HTC2, LRP1, MAPT, MTHFR, NOS1, NOS2, OPRM1,
PAX6, S100B, SCN1A, SCN3A, SLC6A3, SLC19A1, STX1A, SYN1, TBX1, TCF4, UBE3A, YWHAE, ST8SIA2, TBR1, ARHGEF9, NCS1, AUTS2, PHF21A, MAGEL2, ARID1B, CMIP, KIRREL3, EBPL, ZNF804A, PTCHD1,
NEXMIF, ADCYAP1R1, ADORA2A, ALB, ALDH1A1, ALDH1A3, AMY1A, AMY1B, AMY1C, ANK3, APBA2, APC, APP, AR, RERE, KIF1A, OPN1SW, BST1, BUB1, CALB2, CDH13, CHAT, CHRNA7, CHRNB2, CS,
CSF2, CTNNB1, CTNND2, CUX1, CYP1A2, CYP2C19, CYP11A1, CYP11B1, DBI, DHCR7, DRD2, EEF1A2, EIF4E, EPHA5, CLN8, ERCC2, ESR1, EZH2, FABP3, FGA, FGF2, FH, FKBP5, AFF2, FOLR1,
FOLR2, FRA7A, GABRA4, GDNF, GFAP, GLO1, GRIN2A, GRM7, GRM8, GRP, H1-4, HTT, NRG1, HLA-DPA1, HLA-DPB1, HP, HRAS, AGFG1, HTR2C, HTR7, IFNG, CXCL8, IL10, IL17A, IRS1,
ITGB3, JAK2, JARID2, LAMB1, LAMC2, MDK, NR3C2, NCAM1, NDUFS1, NPY, NTS, NR4A2, OTX1, P2RX7, PEX7, ABCB1, PIK3CA, PIK3CB, PIK3CD, PIK3CG, SEPTIN5, PPARG, PPP2R5D, MAPK7, PRL,
PRODH, PSD, RAC1, RFC1, RHCE, RHD, RIT2, RPS6, RPS6KA3, SCD, SCN8A, SCT, CXCL12, SLC1A1, SLC2A3, SLC6A1, SLC6A2, SLC6A8, SMARCA2, SMARCA4, SMARCB1, SMS, SNCB, SNCA, SPAST,
TCF20, TGFB1, TGM2, TNF, TRIO, TRPM2, TSC1, TSNAX, UCP3, WT1, XPO1, XRCC4, ZIC2, USP7, GAN, MIA, KDM5C, TMEM187, MKNK1, CASK, SLC25A12, PLA2G4C, MPDZ, CACNA1G, HERC2,
SEMA5A, SLC33A1, TAOK2, NRXN3, NRXN2, AIM2, CLOCK, NCOR1, NUAK1, ABCB6, GPHN, SLU7, PTGES3, PPARGC1A, KLF12, PARK7, FNDC3A, NLGN1, ZNF292, POGZ, TBC1D9, ADGRL3, DMXL2, CUX2, SIRT1,
SLC35A3, TSPAN12, CADM1, RAB11FIP5, IL37, ARHGEF3, KMT5B, RMDN1, WWOX, UGT1A1, CC2D1A, RPP25, FAM120C, RMDN3, SETD5, ELMOD1, SYBU, MBD5, ATP10A, PCDH19, NUFIP2, NLGN2, PCDH10, TSHZ3, ZNF462,
KMT2C, LRRC4, LIN7B, TFB2M, MUL1, TBL1XR1, EHMT1, NAA15, ODAD4, ELMOD3, SRRM4, TMEM185A, CAPS2, CNTNAP4, SYTL4, CDCA5, RAB39B, MACROD2, RPS10P2, RSS, PRICKLE1, LRFN5, RBFOX3, CBLN2, RMDN2,
CNTN4, JAKMIP1, ABCA13, CBLL2, PRICKLE2, KCTD13, MIF-AS1, SH2D6, SERINC2, ZNF713, LINC-PINT, MIR137, MIR140, PTLS, HOTAIR, FMR1-AS1, DEL11P13, IFNG-AS1, LOC110806262

Disease: Pervasive Development Disorder
UMLS: C0524528
